Organism: Danio rerio
Source: ZFIN single-gene phenotypes, by affected structure or process
Aspect: biological process

Genes whose perturbation gives this phenotype (5):
- robo2 (roundabout, axon guidance receptor, homolog 2 (Drosophila)): (increased occurrence) robo2<ti272z/ti272z>; a128Tg ZDB-PUB-120106-15
- appb (amyloid beta precursor protein b): (disrupted) AB + MO5-appb ZDB-PUB-130722-16
- ush1c (Usher syndrome 1C): (disrupted) AB + MO1-ush1c ZDB-PUB-110719-25
- chodl (chondrolectin): (disrupted) chodl<ue105/ue105>; ml2Tg ZDB-PUB-191031-13
- nbeaa (neurobeachin a): (process quality) nbeaa<fh364/fh364>; zf206Et (AB/TU) ZDB-PUB-141209-8

Further genes annotated to more specific terms (5):
- ctbp2l (C-terminal binding protein 2, like)
- fus (FUS DNA/RNA binding protein)
- musk (muscle, skeletal, receptor tyrosine kinase)
- tardbpa (TAR DNA binding protein a)
- tardbpb (TAR DNA binding protein b)

Phenotype: synapse assembly
The aggregation, arrangement and bonding together of a set of components to form a synapse. This process ends when the synapse is mature (functional).
Identifier: GO:0007416
Synonyms: synapse biogenesis; synaptogenesis
Parent terms: is a cell junction assembly; is a synapse organization; part of nervous system development
Child terms with annotated genes: synaptic assembly at neuromuscular junction (1); synapse assembly involved in innervation (1); presynapse assembly (3); postsynapse assembly (1); excitatory synapse assembly (1)
